# gaboxadol

Organism: Homo sapiens
Source: DSigDB
Evidence: PubChem bioassay activity

Targets (1):
- MAPT (microtubule associated protein tau)
